esophagus muscularis
Mus musculus, Alliance of Genome Resources curated wild-type expression

Identifier: EMAPA:26983
Parent terms: is a gut muscularis; part of esophagus
Child terms with annotated genes: esophagus smooth muscle (7)
Aspect: anatomical structure

Genes expressed here (19):
- Ackr4 (atypical chemokine receptor 4): (TS28, knock-in reporter)
- Acta2 (actin alpha 2, smooth muscle, aorta): (TS25, immunohistochemistry) PMID:21948713
- Braf (B-Raf proto-oncogene, serine/threonine kinase): (TS26, RNA in situ) PMID:28973166
- Cacng4 (calcium channel, voltage-dependent, gamma subunit 4): (TS28, knock-in reporter)
- Calca (calcitonin/calcitonin-related polypeptide, alpha): (TS28, immunohistochemistry) PMID:9303529; (TS27, immunohistochemistry) PMID:9303529
- Itln1 (intelectin 1 (galactofuranose binding)): (TS28, immunohistochemistry) PMID:15222482
- Meox2 (mesenchyme homeobox 2): (TS23, RNA in situ) PMID:9118475; (TS23, immunohistochemistry) PMID:9118475
- Mki67 (antigen identified by monoclonal antibody Ki 67): (TS28, immunohistochemistry) PMID:28973166
- Myf5 (myogenic factor 5): (TS28, RNA in situ) PMID:10974667
- Myf6 (myogenic factor 6): (TS27, RNA in situ) PMID:10974667
- Myocd (myocardin): (TS24, RNA in situ) PMID:12640126
- Myog (myogenin): (TS28, RNA in situ) PMID:10974667; (TS27, RNA in situ) PMID:10974667
- Npnt (nephronectin): (TS24, RNA in situ) PMID:11546798
- Nrp2 (neuropilin 2): (TS23, RNA in situ) PMID:11442635
- Popdc2 (popeye domain containing 2): (TS28, knock-in reporter) PMID:18189275
- Qsox1 (quiescin Q6 sulfhydryl oxidase 1): (TS27, immunohistochemistry) PMID:18034316; (TS24, immunohistochemistry) PMID:18034316
- Slc18a3 (solute carrier family 18 (vesicular monoamine), member 3): (TS27, immunohistochemistry) PMID:9303529
- Sostdc1 (sclerostin domain containing 1): (TS28, knock-in reporter) PMID:23994639
- Tgfbi (transforming growth factor, beta induced): (TS25, RNA in situ) PMID:10913330; (TS23, RNA in situ) PMID:10913330

Further genes annotated to more specific terms (5):
Syp, Nos1, Nt5c3, Synm, Myh11
